microRNA set: ITGAX
Species: Homo sapiens
Database: miEAA, miRTarBase mature

microRNAs (11):
hsa-miR-122-3p hsa-miR-1247-3p hsa-miR-25-5p hsa-miR-26b-5p hsa-miR-377-5p hsa-miR-4537 hsa-miR-455-3p hsa-miR-6086 hsa-miR-6499-3p hsa-miR-6516-5p hsa-miR-658
